# mannan synthase activity

Organism: Arabidopsis thaliana
Source: Gene Ontology annotations
Aspect: molecular function
Evidence codes: IBA biological aspect of ancestor; IDA direct assay; IEA electronic annotation; IMP mutant phenotype

Catalysis of the reaction: mannan(n) + GDP-mannose = mannan(n+1) + GDP. This reaction is the formation of the beta-(1->4)-linked mannan backbone in substrates such as galactomannan.

Genes annotated directly (9):
- ATCSLA09 (Nucleotide-diphospho-sugar transferases superfamily protein): enables, IDA PMID:15647349; IBA; IEA
- CSLA02 (cellulose synthase-like A02): enables, IDA PMID:15647349; IBA; IEA
- CSLA07 (cellulose synthase like): enables, IDA PMID:15647349; IBA; IEA
- CSLA14 (cellulose synthase like A14): enables, IBA
- CSLD2 (cellulose-synthase like D2): enables, IDA PMID:21904114; IEA
- CSLD3 (cellulose synthase-like D3): enables, IDA PMID:21904114; IEA
- CSLD5 (cellulose synthase-like D5): enables, IDA PMID:21904114; IEA
- MSR1 (O-fucosyltransferase family protein): enables, IMP PMID:22966747; IBA
- MSR2 (O-fucosyltransferase family protein): enables, IMP PMID:22966747; IBA

Genes annotated directly: enables, IBA; IEA (5):
- CSLA03 (cellulose synthase-like A3)
- ATCSLA15 (Nucleotide-diphospho-sugar transferases superfamily protein)
- CSLA01 (cellulose synthase-like A01)
- CSLA11 (cellulose synthase like A11)
- CSLA10 (cellulose synthase-like A10)

Identifier: GO:0051753
Synonyms: mannan beta-1,4-mannosyltransferase activity
Parent terms: is a beta-1,4-mannosyltransferase activity
